# migraine without aura

Organism: Xenopus tropicalis
Source: Alliance of Genome Resources disease annotations
Evidence codes: IEA electronic annotation

A migraine that is characterized by migraine headaches that are not accompanied by an aura.

Associated genes (3):
- ldlr (low density lipoprotein receptor): implicated via orthology, IEA based on LDLR (Hsa)
- LOC100494223 (protein S100-B): marker via orthology, IEA based on S100B (Hsa)
- tnf (tumor necrosis factor): implicated via orthology, IEA based on TNF (Hsa)

Identifier: DOID:12783
Synonyms: Common Migraine; Common Migraines; MGOA
Parent terms: is a migraine
